# mitotic chromosome movement towards spindle pole

Organism: Arabidopsis thaliana
Source: Gene Ontology annotations
Aspect: biological process
Evidence codes: IBA biological aspect of ancestor

The cell cycle process in which the directed movement of chromosomes from the center of the spindle towards the spindle poles occurs. This mediates by the shortening of microtubules attached to the chromosomes, during mitosis.

Genes annotated directly (1):
- AT1G18550 (ATP binding microtubule motor family protein): involved in, IBA

Identifier: GO:0007079
Synonyms: chromosome migration to spindle pole during mitosis; chromosome movement towards spindle pole during mitosis; mitotic chromosome movement to spindle pole; mitotic sister chromosome movement towards spindle pole; sister chromosome movement towards spindle pole during mitosis
Parent terms: is a chromosome movement towards spindle pole; is a mitotic cell cycle process; part of mitotic sister chromatid segregation
